NKX6-2 (NK6 homeobox 2)
Homo sapiens, ChEA3 tissue library, other lower GI

Content: genes co-expressed with the factor in samples of this tissue

Co-expressed genes (300):
AK1, MRPL36, RNF26, SRA1, POLR1H, ZDHHC4, ORAI3, SMIM26, MED27, KCTD11, ZC3HC1, PRPF31, TEN1, NOL12, AC027612.6, DEXI, RP11-108M9.5, LSM1, RBM4B, MED8, ACBD6, HOXA6, CCDC86, ZBTB45, CCNQ,
POLR1E, RAB3A, PIGBOS1, ASMTL, EEF2KMT, FADD, MYG1, WHR1, PPIE, AGAP2, TMEM256-PLSCR3, MISFA, NOB1, MRPS9, TRIOBP, TCF7L2, DEF8, MRPL46, RITA1, MIPEPP3, ADSL, GSTM5, RPS4XP16, PDLIM2, PELI3,
CDC123, C10orf143, IMP3, ARMH4, SERGEF, OGFOD2, KCP, CHMP4A, CKS1B, RPLP2, GABARAP, EIF6, RP11-195F19.5, RPH3AL, FABP5, HAUS5, TUBA3D, MRPS18C, AARSD1, AAMDC, C15orf61, THAP3, IFI27L2, CCDC28B, TUBA1C,
GSTM3, CFAP20, ACYP2, AC131097.4, EEF1D, SPNS1, HEXA, EMP3, GPR162, RASA4B, COX7A1, SHF, NSFL1C, MTX1, NQO2, KLK3, PLEKHO1, ENHO, RPS10, CENPBD1P, MC1R, THTPA, UBE2L3, NUTF2, GRHPR,
RBP1, MRPS6, BRD3OS, VMA12, FXYD6, NUBP2, OAZ2, BANP, CWC15, FAM86EP, RP11-434D12.1, PSMA2, MDP1, RPL36A, SMIM10L2B, PSMF1, TZMP1, GSTM4, STARD5, VPS51, PFN1P8, PTN, FAM86C1P, RP11-111F5.5, GPX7,
SELENOM, MNT, ASPHD1, RCC1L, ADISSP, EMG1, RCC1, ALDH3B1, TTC4, CDIP1, EFS, NINJ2, DCTN3, PLAC9, APOC1, ARL6IP4, CD27, IFITM2, MED4, CHTOP, TCEAL3, COX7A2L, RWDD1, PA2G4, NME2,
FBXO17, HLA-J, C6orf47, RP11-211N8.3, C14orf93, GATB, XYLT2, IQSEC3, CHCHD10, PEMT, FXYD1, POLR2F, PCBP3, ZNF232, F10, ITGAE, NIFK, NDUFS7, TMEM35B, AIP, ACSM5, UROD, DHRS4, TPTE2P1, MRPL44,
ABHD16A, RP11-196G11.1, RBMX2, SIX5, CCNF, NTAQ1, SNF8, SUV39H1, SERPINF1, ARMC5, RPL10, PPP1R14A, ANKRD13B, TMEM256, SNHG32, IFITM3, DNAJB12, POLDIP2, NAA60, RP11-763B22.3, PRSS21, APOD, RNASE2, NBDY, SEC61B,
HCFC1R1, VAMP5, TRIM17, AC012314.1, AC012314.2, AC012314.3, AC012314.4, AC012314.5, AC012314.6, SYNJ2BP-COX16, SNAPC5, OSBPL5, ST13P15, RIPOR1, DDX19B, TCEA2, A1BG, RPS21, FIBP, RP11-104G3.2, PPIH, NUDT22, IFITM1, TMEM18, PSMB3,
EXOSC7, RP11-89K11.1, ATG101, UBXN8, ZFAT, LGALS9, FAH, SNAP47, PRMT2IP, RBM4, NDUFAF2, FKBP11, MPDU1, IGBP1, CRADD, HAAO, NGDN, CUEDC2, RPS15A, PLCD1, SLC68A1, ZC3H10, FAM117A, INHCAP, RPS6KB2,
ALKBH2, RPL37A, ILK, CAVIN3, APOBEC3B, SLC25A18, RCL1, RFPL1, APOBEC3F, CMSS1, STOML2, DTX1, RPL32, COMMD1, E2F4, HSPA14, JMJD8, RNF166, THG1L, SNUPN, S100A4, RPL18, ENPP7P1, PRAF2, HOXA3,
HSPB2, RP11-231P20.6, MED11, KLK8, TMEM14A, PROCR, UBXN1, NOP56, C12orf57, BCL7C, RRAS, NME1, CDK4, SPDYE18, CENPO, CZIB, EIF2B2, RARRES2, BRF2, SKIC8, LRRC37A11P, PAIP2, CHMP6, FKBP7, IGFBP2
